microRNA set: GGGGCAG
Species: Mus musculus
Database: miEAA, miRBase Seed family mature

microRNAs (4):
- mmu-miR-6954-5p
- mmu-miR-486a-3p
- mmu-miR-486b-3p
- mmu-miR-326-5p
